Organism: Homo sapiens
Source: Orphanet rare diseases and associated genes

Associated genes (1):
- PKHD1 (PKHD1 ciliary IPT domain containing fibrocystin/polyductin): disease-causing germline mutation(s), PMID:24710345 PMID:26385851

Disease: Caroli disease
Caroli disease (CD) is a rare congenital liver disease characterized by non-obstructive cystic dilatations of the intra-hepatic and rarely extra-hepatic bile ducts.
Identifier: ORPHA:53035
Parent terms: is a Non-syndromic visceral malformation of the liver, biliary tract, pancreas or spleen; is a Genetic biliary tract disease; is a Rare biliary tract disease; is a Rare disorder potentially indicated for liver transplant
